# ZNF22 (zinc finger protein 22)

Organism: Homo sapiens
Source: DoRothEA, low-confidence levels D and E
Confidence scale: A (highest, curated) to E (lowest, predicted from motifs or co-expression)

Confidence E, positive mode of regulation (453):
AASDHPPT, ACTR6, ADGRL4, ADH5, ADO, AGPAT5, AIDA, AIMP1, AIRIM, AK6, ALG5, ANAPC16, ANKRD46, ANKRD49, ANXA5, AP3S1, APOL3, ARHGAP18, ARHGAP31, ARL14EP, ARL6IP5, ARMC1, ARMC10, ASNSD1, ATF1,
ATG12, ATG4C, ATG5, ATL3, ATP6V1C1, ATP6V1G1, AZI2, BAG4, BBS10, BCCIP, BCL10, BCL2, BET1, BFAR, BID, BIRC2, BMI1, BMPR2, BORCS7, BRIX1, BTBD1, BTF3L4, C11orf58, C1orf162, C21orf91,
C5orf15, C5orf24, C6orf62, CAAP1, CAPZA2, CASD1, CASZ1, CBFB, CBX3, CCDC71L, CCNB1IP1, CCNG1, CCPG1, CCT4, CD302, CDC37L1, CENPQ, CEP20, CGRRF1, CIAO2A, CIBAR1, CISD2, CLIC2, CMPK1, CMSS1,
CMTM6, CNBP, CNOT8, CNR1, CNRIP1, COMMD2, COPS2, COPS8, CREBL2, CRLS1, CTBP2, CWC15, CYYR1, DARS1, DBI, DCTD, DDX50, DERL2, DIMT1, DNAAF2, DNAJC15, DNAJC19, DPY19L1, DPYSL2, DRAM1,
DTWD1, DUSP12, DYM, EBPL, ECHDC1, EEF1A1, EID1, EIF2A, EIF3E, EIF3M, EIF4B, ELMO1, EPS8, ERP44, ETS1, FAIM, FAM120A, FAM216A, FAM241A, FBXL3, FGF2, FLI1, FMNL2, FMO2, FNDC3B,
FNTA, FUT8, FZD4, GABPB1, GDI2, GEMIN2, GIMAP1, GIMAP2, GIMAP4, GIMAP6, GIMAP7, GIMAP8, GLO1, GLT8D1, GMFG, GOLGA7, GOLM2, GOLPH3, GRB10, GRPEL2, GSPT2, GTF3A, H3-3A, HAUS1, HELQ,
HEXB, HEY1, HHEX, HMGB1, HSCB, HSD17B11, ICE2, IER3IP1, IFIT5, IFNAR1, IFNGR1, IFNGR2, IFT57, IKBIP, IL15RA, IL18R1, IL1R1, IL6ST, IPO11, IPO5, IPO7, IRAK3, ISCA1, KCTD12, KLF7,
KLHL9, KRCC1, LDLRAD3, LEPROT, LIN7C, LIPT1, LLPH, LRR1, LRRC8C, LSM14A, LSM6, LYSMD2, MAGOH, MAN1A1, MANEA, MDFIC, MED30, METTL5, METTL9, MFF, MINPP1, MIS12, MMD, MMRN2, MOCS2,
MORF4L1, MOSMO, MPLKIP, MRFAP1L1, MRPL32, MRPL50, MSANTD4, MTARC2, MTERF3, MTHFD2, MTHFD2L, MYCT1, MYNN, MZT1, NACA, NAE1, NAP1L1, NCBP2, NCK1, NDFIP1, NDUFA5, NFYB, NKAPD1, NLRC4, NOL8,
NPM1, NSA2, NSMCE2, NUDCD1, NUDCD2, NUDT4, NUDT5, NUS1, NXT2, OGDH, OGFRL1, OLA1, PAIP1, PAIP2, PCDH18, PCNP, PDCD2, PDGFRA, PDGFRB, PDP1, PECAM1, PGRMC2, PIGBOS1, PITPNB, PNRC2,
POFUT4, POLR2K, POLR2M, PPA1, PPARG, PPP2R3C, PPP3CB, PPP3R1, PRELID3B, PRKRA, PRR16, PRRG1, PRXL2C, PSMG2, PTEN, PTGES3, PTP4A2, PTPN12, PUS3, RAB28, RAB29, RAB8B, RACK1, RAD21, RALA,
RALB, RAP1A, RBM22, RBM7, RBMS3, RCN1, RCN2, RDH14, REEP5, RIDA, RLIG1, RMP64, RNF13, RNF130, RNF146, RNF2, RPF1, RPGR, RPL15, RPL22, RPL31, RPL4, RPL5, RPL6, RPL7,
RPS13, RPS15A, RPS24, RPS27L, RPS3A, RPS6, RPS7, RPS8, RSL24D1, RTRAF, RWDD1, RXYLT1, S1PR1, SAV1, SCARB2, SCOC, SDCBP, SDHD, SEC11A, SEC22C, SEC62, SERBP1, SFR1, SFT2D1, SGCE,
SHE, SLC25A30, SLC30A5, SLC35A5, SLC35B3, SLC35G2, SLC39A10, SLC66A1LP, SMARCE1, SMIM10L1, SMIM13, SMIM15, SMIM20, SNHG32, SNRNP27, SNRPB2, SNX10, SNX18, SOAT1, SOCS5, SPCS2, SPDL1, SPRY2, SPTLC2, SPTSSA,
SRI, SRP9, SS18L2, SSB, SSR3, ST3GAL5, ST6GAL1, ST6GALNAC3, STARD3NL, STEAP1, SUMO1, SUMO2, SWAP70, SYF2, TAF1B, TAF7, TANK, TBPL1, TCEA1, TCEAL9, TEK, TERF2IP, TEX30, TFPI, TGDS,
TGFBR2, THAP1, THAP12, THAP5, THOC7, THUMPD2, TIE1, TIMM9, TM4SF18, TM6SF1, TMA16, TMBIM4, TMED5, TMEM123, TMEM126A, TMEM126B, TMEM183A, TMEM230, TMEM255B, TMEM267, TMEM43, TMEM50A, TMEM68, TMPO, TMX1,
TOR1AIP1, TPK1, TPRKB, TPT1, TRAK2, TRAM1, TRAM2, TRIAP1, TRIB2, TTC39C, TVP23B, TWF1, TXNDC12, TXNDC15, TYW3, UBA2, UBA3, UBE2D1, UBE2E1, UBE2Q2, UBE2V2, UFM1, URI1, UTP23, VBP1,
VEGFC, VMA21, WDR75, WDR89, XPOT, YAF2, ZEB1, ZFAND1, ZFP37, ZFP90, ZNF146, ZNF195, ZNF217, ZNF230, ZNF280D, ZNF286A, ZNF32, ZNF322, ZNF354A, ZNF366, ZNF480, ZNF486, ZNF595, ZNF614, ZNF627,
ZNF639, ZNF654, ZNF92
